Disease: congenital fibrosis of the extraocular muscles
Species: Homo sapiens
Database: Rat Genome Database disease ontology annotations
Description: An ocular motility disease that is characterized by the inability to move the eyes in certain directions, droopy eyelids and eyes that are fixed in an abnormal position.
Identifier: DOID:0080143
Synonyms: CFEOM; congenital external ophthalmoplegia; congenital fibrosis of extraocular muscles; congenital fibrosis syndrome; congenital ophthalmoplegia; general fibrosis syndrome
Parent terms: is a physical disorder; is a ocular motility disease; is a ophthalmoplegia; is a Fibrosis
Child terms with annotated genes: congenital fibrosis of the extraocular muscles 1 (1); congenital fibrosis of the extraocular muscles 2 (1); congenital fibrosis of the extraocular muscles 3A (2); congenital fibrosis of the extraocular muscles 5 (1); OCULOMOTOR-ABDUCENS SYNKINESIS (1)
Evidence codes: IAGP association of genotype and phenotype; ISS sequence or structural similarity

Genes annotated directly (10):
- CTNNA1 (catenin alpha 1): IAGP from ClinVar PMID:25741868
- FGF21 (fibroblast growth factor 21): IAGP from ClinVar PMID:25741868
- KIF21A (kinesin family member 21A): IAGP from ClinVar PMID:25741868; ISS from MouseDO
- MYH10 (myosin heavy chain 10): IAGP from ClinVar PMID:25741868
- NES (nestin): IAGP from ClinVar PMID:25741868
- TUBA1A (tubulin alpha 1a): IAGP from ClinVar PMID:20466733; IAGP from ClinVar PMID:25741868
- TUBA1B (tubulin alpha 1b): IAGP from ClinVar PMID:25741868
- TUBB (tubulin beta class I): IAGP from ClinVar PMID:25741868
- TUBB3 (tubulin beta 3 class III): IAGP from ClinVar PMID:20074521; IAGP from ClinVar PMID:25741868; ISS from MouseDO
- WNT8A (Wnt family member 8A): IAGP from ClinVar PMID:25741868

Further genes annotated to more specific terms (3):
- PHOX2A (paired like homeobox 2A)
- COL25A1 (collagen type XXV alpha 1 chain)
- ACKR3 (atypical chemokine receptor 3)
